Organism: Sus scrofa
Source: Gene Ontology annotations
Aspect: molecular function
Evidence codes: IBA biological aspect of ancestor; IEA electronic annotation; ISS sequence or structural similarity

Genes annotated directly (2):
- DNASE2B: enables, IEA; IBA
- DNASE2: enables, IEA; IBA; ISS

GO term: deoxyribonuclease II activity
Catalysis of the endonucleolytic cleavage of DNA to nucleoside 3'-phosphates and 3'-phosphooligonucleotide end-products.
Identifier: GO:0004531
Parent terms: is a DNA endonuclease activity, producing 3'-phosphomonoesters
